heterochromatin organization
Rattus norvegicus, Gene Ontology annotations

Any process that results in the specification, formation or maintenance of the physical structure of eukaryotic heterochromatin, a compact and highly condensed form of chromatin.

Identifier: GO:0070828
Synonyms: heterochromatin organisation
Parent terms: is a chromatin organization
Child terms with annotated genes: heterochromatin formation (159); heterochromatin boundary formation (2)
Aspect: biological process
Evidence codes: IBA biological aspect of ancestor; IEA electronic annotation; ISO sequence orthology; ISS sequence or structural similarity

Genes annotated directly (14):
- Dmrtc2 (DMRT-like family C2): acts upstream of or within, ISO
- Prdm16 (PR/SET domain 16): involved in, IEA; ISO
- Mecom (MDS1 and EVI1 complex locus): involved in, ISO
- Suv39h1 (SUV39H1 histone lysine methyltransferase): involved in, ISO
- Snai1 (snail family transcriptional repressor 1): involved in, IEA; ISO
- LOC120093163 (PHD finger protein 11-like): involved in, IBA
- Hp1bp3 (heterochromatin protein 1, binding protein 3): involved in, ISS; IBA; ISO
- Loxl2 (lysyl oxidase-like 2): involved in, ISS; ISO
- Setd7 (SET domain containing 7, histone lysine methyltransferase): acts upstream of or within, ISO | involved in, IBA; IEA
- LOC120093070 (PHD finger protein 11-like): involved in, IBA
- Setdb1 (SET domain bifurcated histone lysine methyltransferase 1): involved in, IBA; ISO
- Cbx5 (chromobox 5): involved in, ISO
- Setdb2 (SET domain bifurcated histone lysine methyltransferase 2): involved in, IBA
- Mthfr (methylenetetrahydrofolate reductase): acts upstream of, ISO

Further genes annotated to more specific terms (156):
Spty2d1, Tdrd9, Ubr2, Uty, Hnrnpu, H2az2, Rbm15b, Bap1, Resf1, Kmt5a, Hist1h2al1, Dnmt3a, Dnmt3l, Cenpv, Kmt2d, Rif1, Rlim, Piwil4, Cdan1, Hat1, Mael, Sirt1, Macroh2a2, H2ab2, Sirt6,
Bmi1, Baz2b, H2ac12, Kmt2b, Spen, Suv39h2, Lmnb2, Bend3, ENSRNOG00000062927, Hnrnpk, Piwil1, Smarca5, Tdrd3, H2ax, Atf7ip, Hist1h2ah, H2ac4, Lmnb1, H2az1, LOC100910554, Hdac1, Smarca4, Ehmt1, Mov10l1, Suz12,
Pcgf3, Lmna, Hist1h2af, Dnmt3c, Baz2a, Macroh2a1, H2az2l1, Tasor, Ppm1d, Kat8, hist1h2ail2, Sirt2, Rrp8, Jarid2, C1h19orf84, Tdrd1, Hdac3, Eed, Trip12, H2ac20, Cdyl, Lrif1, Cbx3, Mettl3, Ehmt2,
G2e3, H2ac21, Ctcf, Cbx1, H2ac23, Zfp512b, Tdrd5, Ncor2, Efcc1, Rb1, ENSRNOG00000063631, H2ac25, Mbd2, Tex15, Ubr5, Bcl6, Tdrd12, Tnp1, Dicer1, H2ac18, H2az2l2, H2aj, Hells, Rsf1, H2ac10,
Fkbp6, Arb2a, H1f0, H2az2l3, Mecp2, Sin3a, Uhrf1, Hist1h2ac, Hdac2, Hist1h2an, Mbd3, Ythdc1, Smarcad1, Atrx, Dnmt1, Hdac1l, Wdhd1, H1f2, Brca1, Piwil2, Hmgb1, Spin1, Mbd3l1, Daxx, Hils1,
Morc1, Dnmt3b, Smchd1, Ubtf, Prdm14, Rbm15, Zfp512, Pcgf5, Dot1l, Kdm5a, Hdac8, Ezh2, Spocd1, Hist1h2ai, L3mbtl1, Hmga2, Lbr, Mis18a, Kmt5al1, H2ac1, Bahd1, Hist2h2aa2, Ddx4, Trim28, Smyd5,
Ezh1, Mphosph8, Tnrc18, Pphln1, Znfx1, Morc2
